Organism: Homo sapiens
Source: Enrichr library PFOCR Pathways 2023
Set type: genes read from a pathway figure of a published paper
Resource: https://pfocr.wikipathways.org/

Genes (11):
- MYD88 (MYD88 innate immune signal transduction adaptor)
- TIRAP (TIR domain containing adaptor protein)
- TLR1 (toll like receptor 1)
- TLR2 (toll like receptor 2)
- TLR3 (toll like receptor 3)
- TLR4 (toll like receptor 4)
- TLR5 (toll like receptor 5)
- TLR6 (toll like receptor 6)
- TLR7 (toll like receptor 7)
- TLR8 (toll like receptor 8)
- TLR9 (toll like receptor 9)

Gene set: PMC5674983 F2
Study: PMC5674983
